Organism: Homo sapiens
Source: miEAA, GO Annotations indirect mature

microRNAs (35):
- hsa-miR-125b-5p
- hsa-miR-1275
- hsa-miR-1304-3p
- hsa-miR-18a-3p
- hsa-miR-3136-5p
- hsa-miR-4439
- hsa-miR-4446-3p
- hsa-miR-4447
- hsa-miR-4472
- hsa-miR-4492
- hsa-miR-4498
- hsa-miR-4525
- hsa-miR-4665-5p
- hsa-miR-4723-5p
- hsa-miR-4795-5p
- hsa-miR-5001-5p
- hsa-miR-5009-5p
- hsa-miR-5010-5p
- hsa-miR-5580-5p
- hsa-miR-5698
- hsa-miR-6090
- hsa-miR-6132
- hsa-miR-625-5p
- hsa-miR-653-3p
- hsa-miR-6756-5p
- hsa-miR-6766-5p
- hsa-miR-6823-5p
- hsa-miR-6836-5p
- hsa-miR-6870-5p
- hsa-miR-7111-5p
- hsa-miR-762
- hsa-miR-8058
- hsa-miR-92a-2-5p
- hsa-miR-937-5p
- hsa-miR-943

microRNA set: oxidoreductase activity, acting on iron-sulfur proteins as donors, NAD or NADP as acceptor (GO:0016731)
